Organism: Bos taurus
Source: Gene Ontology annotations
Aspect: biological process
Evidence codes: IBA biological aspect of ancestor; IEA electronic annotation; ISS sequence or structural similarity

Genes annotated directly (11):
- ARL2 (ADP ribosylation factor like GTPase 2): involved in, ISS; IEA
- HAUS1 (HAUS augmin like complex subunit 1): involved in, ISS; IBA
- DNM2 (dynamin 2): involved in, ISS
- CROCC (ciliary rootlet coiled-coil, rootletin): involved in, IBA; IEA
- BBS4 (Bardet-Biedl syndrome 4): involved in, ISS
- PCLAF (PCNA clamp associated factor): involved in, IEA; ISS
- HAUS4 (HAUS augmin like complex subunit 4): involved in, IEA; IBA
- PLK1 (polo like kinase 1): involved in, ISS; IEA
- CEP120 (centrosomal protein 120): involved in, IBA; IEA
- CEP44 (centrosomal protein 44): involved in, ISS
- HEPACAM2 (HEPACAM family member 2): involved in, ISS; IBA

Genes annotated directly: involved in, IBA (4):
NEK2, PARD6B, PARD6A, PDE4DIP

Genes annotated directly: involved in, IEA (18):
- UVRAG (UV radiation resistance associated)
- PPP1R12A (protein phosphatase 1 regulatory subunit 12A)
- XRCC2 (X-ray repair cross complementing 2)
- UXT (ubiquitously expressed prefoldin like chaperone)
- AURKA (aurora kinase A)
- SSX2IP (SSX family member 2 interacting protein)
- HAUS3 (HAUS augmin like complex subunit 3)
- HAUS2 (HAUS augmin like complex subunit 2)
- HAUS7 (HAUS augmin like complex subunit 7)
- CEP68 (centrosomal protein 68)
- CHD3 (chromodomain helicase DNA binding protein 3)
- TUBA1A (tubulin, alpha 1a)
- SDCCAG8 (SHH signaling and ciliogenesis regulator SDCCAG8)
- HAUS5 (HAUS augmin like complex subunit 5)
- PCM1 (pericentriolar material 1)
- NUP62 (nucleoporin 62)
- CKAP5 (cytoskeleton associated protein 5)
- HAUS6 (HAUS augmin like complex subunit 6)

Further genes annotated to more specific terms (35):
ARHGEF10, BRCA2, C2CD3, CCP110, CEP135, CEP152, CEP250, CEP295, CEP63, CEP72, CEP85, CETN1, CETN2, CHORDC1, CNTLN, CNTROB, CPAP, CTNNB1, DEUP1, ITGB1BP2, KIAA0753, NDE1, NDEL1, NIN, PLK4,
POC1B, POC5, ROCK2, RTTN, SAC3D1, SASS6, SEH1L, SGO1, USP33, WDR62

GO term: centrosome cycle
The cell cycle process in which centrosome duplication and separation takes place. The centrosome cycle can operate with a considerable degree of independence from other processes of the cell cycle.
Identifier: GO:0007098
Synonyms: centrosome organisation; centrosome organization
Parent terms: is a cell cycle process; is a microtubule organizing center organization
Child terms with annotated genes: centriole-centriole cohesion (9); regulation of centriole-centriole cohesion (3); centrosome duplication (30); centrosome separation (5)
